G3BP2 (Homo sapiens): relations recorded in MSigDB transcription factor motif sets

G3BP2 has its expression controlled by ATF2; ATF3; CREB1; E4F1; EGR4; FOXO4; JUN; MAZ; MYB; NF1; NR3C1; SOX5; SOX9; SP1; SRF; SRY; TCF3; ZEB1.